RNA polymerase I general transcription initiation factor activity
Arabidopsis thaliana, Gene Ontology annotations

A general transcription initiation factor activity that contributes to transcription start site selection and transcription initiation of genes transcribed by RNA polymerase I. Factors required for RNA polymerase I transcription initiation include upstream activation factor (UAF), core factor (CF), TATA binding protein (TBP) and RRN3. In all species characterized, RNA polymerase I transcribes a large polycistronic transcript that is processed into several mature rRNAs (3 or 4 depending on the species), including the large subunit rRNA (28S in humans), the small subunit rRNA (18S in humans), as well as one or two additional smaller rRNAs (the 5.8S rRNA in humans). In most species, this large rRNA transcript is the sole product of RNA polymerase I. However there are rare exceptions, such as Trypanosoma brucei, where RNA polymerase I also transcribes certain mRNAs.

Identifier: GO:0001181
Synonyms: general RNA polymerase I transcription factor activity; RNA polymerase I transcription general initiation factor activity
Parent terms: is a general transcription initiation factor activity
Aspect: molecular function
Evidence codes: IBA biological aspect of ancestor; IEA electronic annotation

Genes annotated directly (1):
- AT1G30590 (RNA polymerase I specific transcription initiation factor RRN3 protein): contributes to, IBA | enables, IEA

Genes annotated directly: enables, IEA (4):
AT1G49520, AT2G34750, AT2G39240, AT3G19080
